# P02781 Threonine biosynthesis

Organism: Mus musculus
Source: miEAA, miRWalk Pathways mature

microRNAs (1):
mmu-miR-26a-5p
